Disease: orofaciodigital syndrome XVIII
Species: Rattus norvegicus
Database: Alliance of Genome Resources disease annotations
Description: An orofaciodigital syndrome that is characterized by short stature, brachymesophalangy, pre- and postaxial polysyndactyly, and stocky femoral necks, as well as oral anomalies and dysmorphic facial features that has material basis in homozygous mutation in the IFT57 gene on chromosome 3q13.
Identifier: DOID:0060961
Synonyms: IFT57-related condition; OFD18; OFDS XVIII; Oral-facial-digital syndrome type 18; Oral-facial-digital syndrome, type XVIII; Oral-facial-digital syndrome with short stature and brachymesophalangy
Parent terms: is a autosomal recessive disease; is a orofaciodigital syndrome
Evidence codes: IEA electronic annotation

Associated genes (1):
- Ift57 (intraflagellar transport 57): implicated via orthology, IEA based on IFT57 (Hsa)
